# response to water deprivation (GO:0009414)

Organism: Rattus norvegicus
Source: miEAA, GO Annotations indirect mature

microRNAs (1):
- rno-let-7d-5p
